Organism: Mus musculus
Source: miEAA, miRTarBase mature

microRNAs (1):
- mmu-miR-26a-5p

microRNA set: AI314180
